# Sox9 (SRY (sex determining region Y)-box 9)

Organism: Mus musculus
Source: TFLink, small-scale evidence

Targets (29):
- Matn1 (matrilin 1, cartilage matrix protein): inferred by curator [TRRUST]; PMID 29087512, 23860260
- Etv2 (ets variant 2): inferred by curator [TRRUST]; PMID 29087512, 22613723
- Vegfa (vascular endothelial growth factor A): chromatin immunoprecipitation assay, inferred by curator [GTRD, TRRUST]; PMID 29087512, 27924024, 25564625
- Cdkn1a (cyclin dependent kinase inhibitor 1A): chromatin immunoprecipitation assay, inferred by curator [GTRD, TRRUST]; PMID 20651055, 29087512, 27924024, 19273910
- Best1 (bestrophin 1): chromatin immunoprecipitation assay, inferred by curator [GTRD, TRRUST]; PMID 20530484, 29087512, 27924024
- Ret (ret proto-oncogene): inferred by curator [TRRUST]; PMID 29087512, 21212101
- Slc6a19 (solute carrier family 6 (neurotransmitter transporter), member 19): chromatin immunoprecipitation assay, inferred by curator [GTRD, TRRUST]; PMID 27924024, 29087512, 24121511
- Ctnnb1 (catenin beta 1): chromatin immunoprecipitation assay, inferred by curator [GTRD, TRRUST]; PMID 15132997, 29087512, 27924024
- Fgf9 (fibroblast growth factor 9): chromatin immunoprecipitation assay, inferred by curator [GTRD, TRRUST]; PMID 29087512, 27924024, 19429785
- Sgca (sarcoglycan, alpha (dystrophin-associated glycoprotein)): inferred by curator [TRRUST]; PMID 19729026, 29087512
- Mia (MIA SH3 domain containing): chromatin immunoprecipitation assay, inferred by curator [GTRD, TRRUST]; PMID 27924024, 29087512, 12133909, 10320524
- Pax3 (paired box 3): inferred by curator [TRRUST]; PMID 22768305, 29087512
- Col2a1 (collagen, type II, alpha 1): chromatin immunoprecipitation assay, inferred by curator [GTRD, TRRUST]; PMID 19828133, 9264261, 27924024, 18677406, 29087512, 18390577
- Sox10 (SRY (sex determining region Y)-box 10): inferred by curator [TRRUST]; PMID 22837482, 24924191, 29087512
- Nkx3-2 (NK3 homeobox 2): chromatin immunoprecipitation assay, inferred by curator [GTRD, TRRUST]; PMID 27924024, 29087512, 19306868
- Furin (furin, paired basic amino acid cleaving enzyme): chromatin immunoprecipitation assay, inferred by curator [GTRD, TRRUST]; PMID 17360815, 29087512, 27924024
- Pthlh (parathyroid hormone-like peptide): inferred by curator [TRRUST]; PMID 19759178, 29087512
- Ccn2 (cellular communication network factor 2): chromatin immunoprecipitation assay, inferred by curator [GTRD, TRRUST]; PMID 27924024, 29087512, 20571031
- Pdx1 (pancreatic and duodenal homeobox 1): inferred by curator [TRRUST]; PMID 20448145, 29087512, 21829703
- Cdh1 (cadherin 1): inferred by curator [TRRUST]; PMID 25004243, 29087512
- Wwp2 (WW domain containing E3 ubiquitin protein ligase 2): chromatin immunoprecipitation assay, inferred by curator [GTRD, TRRUST]; PMID 29087512, 21170031, 27924024
- Phex (phosphate regulating endopeptidase homolog, X-linked): inferred by curator [TRRUST]; PMID 29087512, 11517178
- Catsper1 (cation channel, sperm associated 1): inferred by curator [TRRUST]; PMID 29087512, 25101494
- Lxn (latexin): chromatin immunoprecipitation assay, inferred by curator [GTRD, TRRUST]; PMID 29087512, 19059214, 27924024
- Bmi1 (Bmi1 proto-oncogene, polycomb ring finger): chromatin immunoprecipitation assay, inferred by curator [GTRD, TRRUST]; PMID 22246670, 29087512, 27924024
- Pik3ca (phosphatidylinositol-4,5-bisphosphate 3-kinase catalytic subunit alpha): chromatin immunoprecipitation assay, inferred by curator [GTRD, TRRUST]; PMID 21367821, 29087512, 27924024
- Vnn1 (vanin 1): inferred by curator [TRRUST]; PMID 15590666, 29087512
- Neurog3 (neurogenin 3): inferred by curator [TRRUST]; PMID 29087512, 21829703
- Cyp26b1 (cytochrome P450, family 26, subfamily b, polypeptide 1): inferred by curator [TRRUST]; PMID 21757499, 29087512
